# GW622055X

Organism: Homo sapiens
Source: Probes & Drugs

Targets (5):
- FLT1 (fms related receptor tyrosine kinase 1): cellular pActivity 5.12
- FLT4 (fms related receptor tyrosine kinase 4): cellular pActivity 5.12
- GRK2 (G protein-coupled receptor kinase 2): inhibitor; biochemical pActivity 5.75
- KDR (kinase insert domain receptor): biochemical pActivity 6.44
- RIOK2 (RIO kinase 2): inhibitor; biochemical pActivity 5.77
